Phenotype: normal actomyosin contractile ring morphology
Species: Schizosaccharomyces pombe
Database: PomBase single-locus phenotype annotations
Description: A physical cellular phenotype observed in the vegetative growth phase of the life cycle in which the size, shape, and structure of the actomyosin contractile ring is normal (i.e. indistinguishable from wild type).
Identifier: FYPO:0004652
Synonyms: normal actomyosin contractile ring morphology during vegetative growth; normal mitotic contractile ring morphology
Parent terms: is a normal subcellular component during vegetative growth

Genes whose perturbation gives this phenotype (14):
- act1 (actin): act1-48 (amino_acid_mutation, Not assayed or wild type, microscopy) PMID:10371213
- acp2 (F-actin-capping protein beta subunit acp2): acp2+ (wild_type, Overexpression, microscopy) PMID:16866873; acp2delta (deletion, microscopy) PMID:16866873
- acp1 (F-actin-capping protein alpha subunit): acp1+ (wild_type, Overexpression, microscopy) PMID:16866873; acp1delta (deletion, microscopy) PMID:16866873
- gmf1 (actin regulatory protein gmf1): gmf1+ (wild_type, Overexpression, microscopy) PMID:20517925
- art1 (arrestin-related substrate adaptor for RhoGEF, Art1): art1delta (deletion, microscopy) PMID:25473118
- mid2 (septin ring organizing protein): mid2delta (deletion, microscopy) PMID:12654901
- adf1 (cofilin): adf1-KMC (amino_acid_mutation, Not assayed or wild type, microscopy) PMID:16467379; adf1-1 (amino_acid_mutation, Not assayed or wild type, microscopy) PMID:16467379
- cdc12 (cytokinetic formin Cdc12): cdc12-112 (amino_acid_mutation, Not assayed or wild type, microscopy) PMID:12214236
- klp8 (kinesin-like protein Klp8): klp8delta (deletion, microscopy) PMID:31276301
- wsp1 (actin assembly factor): wsp1delta (deletion, microscopy) PMID:12214236
- rng2 (IQ motif containing GTPase activating protein): rng2-CHDdelta (partial_amino_acid_deletion, Not assayed or wild type, microscopy) PMID:38041816
- tor1 (TORC2 serine/threonine protein kinase Tor1): tor1-L2045D (amino_acid_mutation, Not assayed or wild type, microscopy) PMID:22645648
- fim1 (fimbrin): fim1-A12 (partial_amino_acid_deletion, Overexpression, microscopy) PMID:11694585
- myo2 (myosin II heavy chain myo2): myo2-S1444A,S1518A (amino_acid_mutation, Not assayed or wild type, microscopy) PMID:19570908; myo2-S1444D,S1518E (amino_acid_mutation, Not assayed or wild type, microscopy) PMID:19570908; myo2deltaIQ1 (partial_amino_acid_deletion, Not assayed or wild type, microscopy) PMID:11942609; 4 more
